Gene set: Dementia familial British
Species: Homo sapiens
Database: Enrichr library Rare Diseases GeneRIF Gene Lists
Set type: genes associated with a disease
Resource: https://www.ncbi.nlm.nih.gov/gene/about-generif

Genes (43):
- ADAM10 (ADAM metallopeptidase domain 10)
- PSEN1 (presenilin 1)
- GKN1 (gastrokine 1)
- GRN (granulin precursor)
- UCHL1 (ubiquitin C-terminal hydrolase L1)
- VCP (valosin containing protein)
- SOD1 (superoxide dismutase 1)
- MAOA (monoamine oxidase A)
- SP1 (Sp1 transcription factor)
- CASP6 (caspase 6)
- DNAJC13 (DnaJ heat shock protein family (Hsp40) member C13)
- NFKB1 (nuclear factor kappa B subunit 1)
- ITM2B (integral membrane protein 2B)
- C9orf72 (C9orf72-SMCR8 complex subunit)
- GSK3B (glycogen synthase kinase 3 beta)
- SPPL2B (signal peptide peptidase like 2B)
- EEF2K (eukaryotic elongation factor 2 kinase)
- PRNP (prion protein (Kanno blood group))
- SPPL2A (signal peptide peptidase like 2A)
- LOC643387
- ZDHHC13 (zDHHC palmitoyltransferase 13)
- CTCF (CCCTC-binding factor)
- CASP3 (caspase 3)
- TARDBP (TAR DNA binding protein)
- GPX1 (glutathione peroxidase 1)
- ZDHHC17 (zDHHC palmitoyltransferase 17)
- SNCA (synuclein alpha)
- SET (SET nuclear proto-oncogene)
- BCL6 (BCL6 transcription repressor)
- MAOB (monoamine oxidase B)
- RCAN1 (regulator of calcineurin 1)
- BACE1 (beta-secretase 1)
- APPBP2 (amyloid beta precursor protein binding protein 2)
- STXBP1 (syntaxin binding protein 1)
- RELA (RELA proto-oncogene, NF-kB subunit)
- TMED10 (transmembrane p24 trafficking protein 10)
- HTT (huntingtin)
- TIA1 (TIA1 cytotoxic granule associated RNA binding protein)
- APP (amyloid beta precursor protein)
- LRRK2 (leucine rich repeat kinase 2)
- STK3 (serine/threonine kinase 3)
- BRI3 (brain protein I3)
- SORL1 (sortilin related receptor 1)
